Organism: Homo sapiens
Source: Enrichr library DisGeNET
Set type: genes associated with a disease
Resource: https://www.disgenet.org

Genes (26):
ACTA1 GFPT1 SCN4A FLNC TWNK GABRA3 KCNJ18 SQSTM1 LMNA COL6A2 GNE POLG HNRNPA1 ADSS1 CACNA1S COL6A3 PLEKHG5 DOK7 COL9A3 TFG TIA1 KCNE3 COL6A1 NEB MYH14
MYH7

Gene set: Mildly elevated creatine phosphokinase
